Disease: Pigmented Basal Cell Carcinoma
Species: Homo sapiens
Database: DisGeNET, curated associations
UMLS: C1368275
Class: Neoplastic Process

Associated genes (28):
- ASIP (agouti signaling protein): score 0.30; CTD; 1 papers
- ERBB2 (erb-b2 receptor tyrosine kinase 2): score 0.30; CTD; 1 papers
- GLI2 (GLI family zinc finger 2): score 0.30; CTD; 1 papers
- IL6 (interleukin 6): score 0.30; CTD; 1 papers
- KRT5 (keratin 5): score 0.30; CTD; 2 papers
- KRT17 (keratin 17): score 0.30; CTD; 1 papers
- MC1R (melanocortin 1 receptor): score 0.30; CTD; 1 papers
- MYCN (MYCN proto-oncogene, bHLH transcription factor): score 0.30; CTD; 1 papers
- PIK3CA (phosphatidylinositol-4,5-bisphosphate 3-kinase catalytic subunit alpha): score 0.30; CTD; 1 papers
- PPP6C (protein phosphatase 6 catalytic subunit): score 0.30; CTD; 1 papers
- PTCH1 (patched 1): score 0.30; CTD; 3 papers
- PTPN14 (protein tyrosine phosphatase non-receptor type 14): score 0.30; CTD; 1 papers
- RASA1 (RAS p21 protein activator 1): score 0.30; CTD; 0 papers
- RB1 (RB transcriptional corepressor 1): score 0.30; CTD; 1 papers
- SMO (smoothened, frizzled class receptor): score 0.30; CTD; 2 papers
- TERT (telomerase reverse transcriptase): score 0.30; CTD; 1 papers
- TP53 (tumor protein p53): score 0.30; CTD; 3 papers
- TYR (tyrosinase): score 0.30; CTD; 1 papers
- XPA (XPA, DNA damage recognition and repair factor): score 0.30; CTD; 1 papers
- XRCC3 (X-ray repair cross complementing 3): score 0.30; CTD; 1 papers
- BAP1 (BRCA1 associated deubiquitinase 1): score 0.30; CTD; 1 papers
- PTCH2 (patched 2): score 0.30; CTD; 0 papers
- WHR1 (winged helix repair factor 1): score 0.30; CTD; 1 papers
- LATS1 (large tumor suppressor kinase 1): score 0.30; CTD; 1 papers
- SLC45A2 (solute carrier family 45 member 2): score 0.30; CTD; 1 papers
- SUFU (SUFU negative regulator of hedgehog signaling): score 0.30; CTD; 1 papers
- FBXW7 (F-box and WD repeat domain containing 7): score 0.30; CTD; 1 papers
- CLPTM1L (CLPTM1 like): score 0.30; CTD; 1 papers
